Organism: Mus musculus
Source: TransmiR v3, literature

Activated microRNAs (4):
- mmu-mir-147: macrophages, ChIP; bone marrow-derived macrophages, ChIP; PMID 29133016
- mmu-mir-99b: MH-S, ChIP; PMID 33109608
- mmu-mir-27a: Astrocytes, Luciferase reporter assay; PMID 38701957
- mmu-mir-155: macrophages, ChIP; bone marrow-derived macrophages, ChIP; PMID 29133016

Repressed microRNAs (2):
- mmu-mir-146a: Raw264.7, ChIP, ChIP-seq; PMID 30337925
- mmu-mir-376b: BUMPT, ChIP; PMID 33328388

Transcription factor: Gorasp1 (golgi reassembly stacking protein 1)
